Compound: Go 6983
Species: Homo sapiens
Database: Probes & Drugs

Targets (8):
- CACNA1C (calcium voltage-gated channel subunit alpha1 C): cellular pActivity 4.7
- CACNB2 (calcium voltage-gated channel auxiliary subunit beta 2): cellular pActivity 4.7
- PRKCA (protein kinase C alpha): inhibitor; biochemical pActivity 8.15
- PRKCB (protein kinase C beta): inhibitor; biochemical pActivity 8.15
- PRKCD (protein kinase C delta): inhibitor; biochemical pActivity 8.0
- PRKCG (protein kinase C gamma): inhibitor; biochemical pActivity 8.22
- PRKCZ (protein kinase C zeta): inhibitor; biochemical pActivity 7.22
- PRKD1 (protein kinase D1): biochemical pActivity 4.7
